# opsin

Organism: Homo sapiens
Source: Harmonizome dataset GeneRIF Biological Term Annotations
Set type: biological term
Association: gene-biological term associations from literature-supported statements describing functions of genes
Measurement: association by literature curation

Genes (15):
CNGB3, CXCR2, EDEM1, HSPA5, HTR4, NR2F2, OPN1LW, OPN1MW, OPN1MW2, OPN1SW, OPN4, RANBP2, RGR, RHO, SPTBN5
